microRNA set: PAPD5
Species: Homo sapiens
Database: miEAA, miRTarBase mature

microRNAs (96):
hsa-miR-6504-3p hsa-miR-7151-3p hsa-miR-4701-3p hsa-miR-5589-5p hsa-miR-4317 hsa-miR-30e-5p hsa-miR-30b-5p hsa-miR-6506-5p hsa-miR-6892-3p hsa-miR-4755-5p hsa-miR-5089-5p hsa-miR-3613-3p hsa-miR-4731-5p hsa-miR-1262 hsa-miR-32-5p hsa-miR-520h hsa-miR-520d-3p hsa-miR-6759-3p hsa-miR-6807-5p hsa-miR-526b-3p hsa-miR-384 hsa-miR-6795-5p hsa-miR-20b-5p hsa-miR-181a-5p hsa-miR-92b-3p
hsa-miR-7107-5p hsa-miR-186-5p hsa-miR-769-3p hsa-miR-302d-3p hsa-miR-3163 hsa-miR-625-5p hsa-miR-96-5p hsa-miR-337-3p hsa-miR-625-3p hsa-miR-383-3p hsa-miR-619-5p hsa-miR-570-3p hsa-miR-3924 hsa-miR-373-3p hsa-miR-1234-3p hsa-miR-129-5p hsa-miR-6885-3p hsa-miR-4438 hsa-miR-6876-5p hsa-miR-302e hsa-miR-93-5p hsa-miR-196b-3p hsa-miR-520c-3p hsa-miR-5011-5p hsa-miR-328-5p
hsa-miR-520g-3p hsa-miR-30d-5p hsa-miR-519d-3p hsa-miR-302b-3p hsa-miR-2276-5p hsa-miR-380-3p hsa-miR-92a-3p hsa-miR-30c-5p hsa-miR-7109-5p hsa-miR-30a-5p hsa-miR-1277-5p hsa-miR-6516-3p hsa-miR-181d-5p hsa-miR-106b-5p hsa-miR-181c-5p hsa-miR-410-3p hsa-miR-192-5p hsa-miR-181b-5p hsa-miR-106a-5p hsa-miR-372-3p hsa-miR-520e-3p hsa-miR-6736-5p hsa-miR-6872-3p hsa-miR-6083 hsa-miR-520a-3p
hsa-miR-17-5p hsa-miR-6792-5p hsa-miR-3916 hsa-miR-20a-5p hsa-miR-4641 hsa-miR-10a-5p hsa-miR-190a-3p hsa-miR-302f hsa-miR-302a-3p hsa-miR-6885-5p hsa-miR-202-5p hsa-miR-642a-5p hsa-miR-512-3p hsa-miR-1278 hsa-miR-4476 hsa-miR-6887-5p hsa-miR-4668-5p hsa-miR-302c-3p hsa-miR-520b-3p hsa-miR-5006-3p hsa-miR-3685
